ZBTB14
Homo sapiens, Harmonizome dataset JASPAR Predicted Human Transcription Factor Targets 2025

zinc finger and BTB domain containing 14.  (NCBI Entrez Gene Database, 7541)

Link: https://ncbi.nlm.nih.gov/gene/7541
Set type: transcription factor
Association: target gene-transcription factor associations predicted using known transcription factor binding site motifs
Measurement: association by computational motif search

Genes (2500):
H3C7, FARP2, TSPY10, SLC25A6, PXDN, CALY, TCFL5, PRKCA, UBE3C, ARHGAP28, COLEC12, USP48, FAM174C, TPPP, LRIG1, LRFN1, FANCA, H4C15, RPUSD1, MAP7D2, BLACAT1, ZNF667, BRD3, LMBR1, CHD6,
FOXP1, BRD4, SORCS3, RAB40B, TFDP1, ARHGAP39, ASIC1, B4GALNT4, GRIK3, ADAMTS16, ARHGAP12, NDUFAB1, PPP1R13B, RASA3, KLF13, ADGRL1, SLC66A2, CERS1, NPPC, TMEM52, ANKMY1, POTEH, ERICH1, PANX2, SS18L1,
CORO2A, PAXIP1, MED16, ANKRD10, BARX2, CELSR1, SPATA2L, IQANK1, ANKRD44, PRICKLE1, FAM246A, PDZD4, GLIS1, AK3, PRRT4, ITIH5, POTEM, ZNF787, JAG2, ALX4, PABPC1L2B, OTUD7A, KMT5B, TNS3, NR2F6,
ASMTL, DIP2C, VIPR2, ZXDC, TXNDC5, SEMA3G, PMEPA1, USP12, SLC35E2B, SSH1, DPEP3, RASGEF1C, MYO5B, EPB41L3, PPP3CA, MTCL2, DAZAP1, ANP32E, ADRA1D, ATG4B, THAP4, CXCL14, KCNA7, MNT, SF3A2,
GNAQ, DACT2, CD99, ARL4C, SEC14L2, NLRP3, LRRC26, PIP5K1C, PRKD3, PPP2R3B, POLR2J3, GDF10, NANP, CDC37, RBFA, PSMA7, RABEP1, DLGAP2, ZBTB21, PUSL1, KEAP1, LARP4B, KCNG3, SOX1, TGFBRAP1,
DENND6B, PTPRT, FGF19, SRSF2, TMCC3, GXYLT1, GPR68, CTXN1, ZCCHC2, SUMO2, SOAT2, LRP11, SOD2, GSC2, POGZ, CDT1, SMKR1, FNDC10, ADAMTS10, CRAT, DRD1, TXNL4A, ISM2, EHBP1L1, UBE2J2,
SHISA6, GJA3, MNX1, ELOVL7, GPR161, ANKRD63, FAM53B, RNF216, LOC102724428, NR4A3, ADGRB3, FAM78A, SERPINE2, ING5, MTNR1A, CHTF18, CSMD1, CACNA1H, RORA, C2CD4C, ATXN1, AFAP1, ABLIM2, LAP3, IGFBPL1,
RAB33A, LMNB2, MTRR, H2AC19, BNC1, R3HDM4, VDR, PUDP, CLUL1, SLC6A9, SYNGR1, PTBP3, DRC4, ADCY9, GRID1, CYTH1, CHD1, TMEM18, MMP28, ETF1, FBXL3, SLC4A11, HSPG2, RET, NKX6-2,
CLPTM1L, RASGEF1A, ATRN, CDK2AP1, CDON, ANOS1, RELL1, COMMD7, ADAP1, MAP6D1, IGFBP3, USP36, KRI1, DCXR, DUSP7, AGPAT3, ST3GAL1, SYCP2, THNSL2, SH3RF3, FBXL16, USP32, SGPP1, TACC3, APOLD1,
STRBP, NTN4, PARD6G, BRF1, MXD4, PCYT2, POU3F1, NCOR2, MEGF11, CABIN1, CUX1, ERO1A, ZDHHC11B, POLR1D, KIF13A, PHF21B, CREG2, JPH1, TPTEP2-CSNK1E, SLC25A22, UNKL, PHIP, CCDC85C, FAM47E-STBD1, DCHS1,
FOSL2, SLC2A1, UACA, IGDCC4, AHI1, NR3C2, ANKRD29, MFHAS1, NKAIN2, PCSK1N, PEAK1, TERT, FBXL14, KANK4, SOX7, RNF149, HAGH, LONRF2, CRH, PLPP2, CTF1, ACHE, ANKRD34B, CFAP90, UXS1,
CARS1, WNT3A, MCM7, PHF12, CNKSR3, NKX2-4, NUAK1, STK24, ZFPM1, RPS6KA3, ZBTB14, RSBN1, ZNF236, CKB, CITED4, SAMD10, HNRNPU, SH3PXD2B, SHANK2, SCRIB, REEP5, KLF16, CDC42EP4, MAPK12, PRKD2,
AATF, GSAP, ANHX, TEX38, HACD1, CDKN2A, SIX2, NKAIN1, SEL1L2, ZFAND2A, MN1, LAMA1, SPDYE10, UBL4A, MAP1LC3B, CDKN1C, LRRC58, PPDPF, HDAC9, SHC3, ELF2, RAPGEF1, DENND5B, RAB3A, SLC25A23,
PTF1A, GALNT9, BCL11B, CHST9, ENTREP2, HNRNPD, MED15, BEGAIN, FYTTD1, FAM124A, COL18A1, DGKI, DVL2, ANKRD16, FBH1, CCDC166, SLC15A4, ZCCHC24, MRPS34, SULT4A1, ZNF516, PNCK, DHRS13, PRIMA1, MAD2L2,
PLEC, TCF7, IZUMO4, KIAA0930, LRRN2, PPP6R1, TBX18, SLBP, CKAP5, ICOSLG, GLT8D1, AKR7A3, BRD1, TMEM271, PLXND1, ATP2A3, B4GALT6, THAP12, GVQW3, NRBP2, DTYMK, FLT4, LRRC27, DNER, PDZRN3,
DNMT3A, RPH3AL, CBLN1, AKR7L, ZNF367, FLRT1, SHISA2, VAX1, SLC35E1, GDNF, LONRF1, SLC22A23, EMD, FGFR2, INTS12, JAZF1, SCO2, BCAR3, SFMBT1, QRICH1, MYO1E, FTCDNL1, CHSY1, CENPV, RRAGD,
LNX1, DLGAP3, BEX2, PDGFA, IGFBP7, FYCO1, ZSCAN18, FAM171A2, SMARCC1, SFRP5, TRIM47, TIMM13, HS3ST6, PHYHIPL, CCNI, L1CAM, NPTX2, HTR1D, FAHD1, NAPRT, CAMSAP1, BPNT2, RBM15, OPRK1, CHRM4,
ABCA2, TNFSF4, MAN1A1, DVL1, SIGIRR, SPTBN1, SLC25A29, ACOT12, FRRS1L, LETM1, HHEX, BACH2, CHCT1, PKMYT1, CLEC14A, PSCA, JMJD8, GNB4, MCF2L2, LMTK3, CIMIP2C, STAC2, SETD3, TMSB15C, TMEM204,
TNFRSF13C, CBR3, BMP8B, MADCAM1, KRTAP12-1, SHMT1, CXCL16, CAMKV, PHC2, CEP104, EGLN3, EML5, POTEJ, MYLK3, CEBPA, ST3GAL2, LSM14B, AKAP17A, IRAK1, RNASET2, LPIN2, PSMG1, LRIF1, RCOR1, UBALD1,
DBNDD1, DIP2A, CSTB, MIER2, ZFYVE21, RALGDS, PRKAR2A, REV1, APLN, PREX1, CASTOR2, PXDC1, P2RY8, CBX7, PHF2, SFRP1, NRAS, SLC75A1, PLPPR1, GPX1, POC1A, DCTD, ZDHHC9, ZSWIM9, KCTD9,
JAK1, LIPT2, POLD3, KDM1B, TPMT, PLPPR3, MRPL41, KIF27, AGTPBP1, PRELID3A, ELOVL5, APCDD1L, KCNH2, PAQR7, TAF5L, HRK, ANKS6, NOP56, WDR43, KMT2C, LRRC75A, HERC3, MACROD1, LIMD2, CEP20,
HELZ2, GPR12, COL4A3, USF2, SLC7A2, SLIT3, KIF1B, CBX1, FAM171A1, RAP1GAP2, DGCR6L, R3HDM2, PRDM4, AXIN2, PTGES2, HCST, SHISA8, POLE4, ACADL, PDCD7, GRK5, TEC, GAB2, RPL22, TLX3,
IL15RA, ADCY6, CBX2, CRAMP1, CAMSAP3, HES4, NOA1, POLR2B, EZH2, SLC5A8, SMIM32, CHTF8, DERPC, AP3D1, TNIP2, UBTD2, PFN3, FSTL3, GABBR2, ANKRD9, SNED1, WIPF1, KBTBD11, DTNB, STX2,
GLS2, PHF13, CRTAC1, PRKRA, PJVK, TMEM163, UCKL1, SH3GL1, TBXT, GABRB1, TFEB, MTA3, APBB3, SLC35A4, PER1, NFYB, B3GALNT1, GNPTG, DCBLD2, FAM217B, NIN, ARL3, SFXN2, TFRC, TBCD,
FNBP1, HERC2, SEMA7A, SCUBE1, MOB3A, SNTG2, RAB4A, RNF228, FBXL15, SLC39A13-AS1, FOXL2NB, VWCE, OCA2, PHTF2, CRACDL, NOTCH2NLB, RNASEH1, SHC2, GADD45G, RTN4RL1, SBNO1, FLT1, CDNF, AKAP8, CWC22,
RGS11, SFXN4, ZNF414, EIF5A2, RPS6KA5, SYT7, RCAN1, ABCB6, IER5L, RPRML, EZH1, PELI1, HRH3, GFOD1, APCDD1, MYCL, ST20-MTHFS, HSPE1, ZBTB12, HIPK2, CBLN4, TENM4, PYCR3, FAM53A, SLC7A5,
GPRIN1, PKD1, ZNF496, RAB3B, NUBP2, KCTD12, STKLD1, SSX2IP, SLTM, KDELR2, TENT4A, TSPY8, TSPY4, TSPY9, SNAPC4, FN3K, LY75-CD302, AHNAK2, ACAA1, LINGO2, PKDREJ, WDR1, TRIM27, TPM1, UXT,
SMIM29, FRMD3, TANGO2, SATB1, ARVCF, HSF1, BOP1, TMEM132C, EXOSC6, PARP12, PRR20E, FOXQ1, CARD10, BUB1B-PAK6, TYSND1, IRX2, CYB5A, TCF25, DENND4A, AFDN, EVL, CSNK2A2, PDE10A, CDCA7L, PDS5A,
ISG15, MRPL49, FAU, PWWP2A, ACSL6, NALCN, PROK2, BAG1, ATP2B1, SLC24A4, RASGRF1, ELOA, IL13, RNPS1, INPP5A, USP37, EFNA2, NHEJ1, HOOK3, LYPLA1, DYNLT1, RTL5, COMMD3-BMI1, SOCS1, SHOX,
GRSF1, TRAM2, RSAD2, ELFN2, TTC9, CCZ1B, CCNK, ZNF12, FBXO41, KRABD3, OSCAR, NDUFA3, CDH2, ARL17B, DGKG, DFFB, ATOH7, WNT9A, PTBP1, PARD3, NMT2, LRRC56, ZMYND19, PHLDA3, PCBP1,
SLC9A3, KDF1, PCBP3, ERAP1, SMAD2, CTNS, SHPK, ASPG, ARHGAP35, NCOA2, TAL1, CHAMP1, USP39, GPC1, MMAB, VPS16, RGS9BP, NOL4L, EIF4E3, DNAAF9, TMEM171, NRARP, AGPAT5, ZNF786, SAFB,
IRS2, LAMA5, P4HB, IQSEC1, CPNE7, INSM1, PLEK2, TUBA4B, SMYD4, IL11, DIPK1B, C1QL2, BEND3, PALM, RPL7, TUG1, MORC2, URB2, NPFFR1, NKX3-2, MAP3K6, PPTC7, POLR1A, WDR27, CPEB1,
SEPTIN11, SACK1H, PITPNM3, COL4A4, PDCD2, MAP3K5, RIPK4, SHANK3, DZIP1L, DCTN1, ANKRD13D, CFAP97, PHLDA2, SLC25A37, GADD45B, TP73, KCNJ4, NR0B1, TMEM243, KIAA0319, ULK2, SHROOM2, DOP1B, HAPLN3, UCK1,
POLE, LMX1B, DENND2D, NOTCH1, HIRIP3, GRB10, SMAGP, TTC7B, KHK, COG1, OTUD4, WRAP73, ALG2, SEC61B, ZNF462, TTC21B, MAP3K15, TCEA2, NCAM2, PHYHIP, RGS19, OPRL1, QKI, DIDO1, UBE2G1,
MPPE1, DSCAM, PTCH1, ANKRD13B, IFNL4, CHLSN, STK39, HBA1, HBA2, TOX, SETBP1, PXMP2, SLC26A1, SVIL, NGF, DPEP2, EXD3, NOXA1, AP5B1, MMP16, FA2H, PCIF1, ADAM9, TM2D2, SLC30A2,
MZT2A, ABCD1, SSU72, HUNK, MAPDA, CHD7, PCDHA4, MRPS6, EPHA2, SLC5A3, PARP4, SLC52A2, COPS7B, ST8SIA6, TMEM185A, GPR143, SNTA1, ITGB2, NEDD4, FOXL2, MBNL3, PRDM15, FZD10, SLC2A13, MMP17,
PCOLCE2, HSPA14, MSANTD7, DGCR8, TRIM7, RBFOX3, FAM111B, NAA10, SURF1, SURF2, GBX1, KIF21B, GREB1L, SEL1L3, CYB561, TEX10, SMARCA4, HSPE1-MOB4, FAXC, KCNB2, GDPD5, CNMD, ROGDI, AJAP1, ATP6V1C2,
USP24, KIAA1549, CNBP, CIAO3, MLLT3, HECTD1, ISM1, BRME1, FBXL8, AKT3, KANSL1, WNT6, ASL, NCAPD3, SEC16A, USP4, PGRMC2, QDPR, CC2D1A, INSR, POLR2I, RPAP3, FOXO3, INPP5E, RBFOX2,
TMEM59L, DENND4B, PDLIM1, MRPL40, ENTPD2, FAM117B, IFT25, ATL2, SURF4, FBXO30, TMEM215, TP53I11, ADI1, PCBD1, PPP2R5A, SLC25A21, ARL16, FAM169A, KNOP1, SETX, ZFAT, FGF18, OXCT2, PLXNA2, PTPN3,
PALM2AKAP2, NT5C3A, CENPVL2, SPPL3, NRCAM, PIP4K2A, AGAP1, NT5M, TXNDC11, XPA, RGS17, CDK13, COPG2, HLCS, TSR3, NDUFB10, COX18, GABRA4, PRXL2B, PLEKHA7, PLD5, TLE7, PGAM5, IFFO2, CDIP1,
KCNMA1, YDJC, PHLDA1, PURB, PSMD13, STX1A, NRG3, PRKCZ, TNIK, CAPRIN1, PROKR2, PRSS12, FBXO21, BAZ1B, B4GALT5, GRIK1, TBC1D20, ITSN2, TMEFF2, YRDC, MCOLN3, PIANP, TRAP1, MAP4K3, TMEM238,
TTLL12, TARBP1, FGFR3, FBXL17, ABHD15, GPNMB, TBC1D4, TMEM132D, PHGDH, PRDX5, PLPP1, AMIGO3, POLN, HAUS3, SMAD9, MBTPS1, RPL8, HOMER1, FEM1C, KCTD13, UROS, OGDHL, PURG, WRN, IQCE,
RAB8A, SLC38A2, EPPK1, TUBB4B, ASAP1, VOPP1, DISP2, RADIL, COX6A2, JUND, COMTD1, PPA1, FMNL3, CLTCL1, ARHGDIA, RASL11A, GABRD, DNAAF2, GNA13, TUBGCP3, RP9, BBS9, TMED7-TICAM2, MAFG, VRK3,
RNASE12, SNX6, RUNX1T1, COX7A1, TLNRD1, ARHGEF7, DDTL, ARHGAP32, TARS3, EZR, ADCY2, KCND3, PCBD2, LTBP3, MEGF6, ZNF277, DOCK4, RNF39, NOTCH3, FBXO33, LGR4, NME3, NPTXR, LRP6, PFN1,
TNS1-AS1, PTPN21, PPHLN1, YAF2, NINJ1, OMA1, DNAAF3, EIF4E1B, SNCB, MAP3K9, BLTP2, ADAM10, TTPA, DYNLL1, HS3ST5, GFPT1, UBE2D1, SDC4, DMXL2, GNB1L, RTL10, EXPH5, ABHD18, ANP32A, MAN1A2,
PKP3, ORAI1, ACTA2, TCEA3, DNMT1, S1PR2, SFT2D1, HYOU1, NHSL1, SNAP91, LPCAT1, ADRA2B, SCN5A, RHBDF1, GOLPH3, RAP2B, TMEM248, LRRC45, ZNF180, MTG1, COQ2, RNF141, SPIN2B, VAV2, FBLN7,
ZBED4, GCH1, JAKMIP1, DPY19L2, CDK17, CHKB, GFI1, POTEF, TMEM276, DDRGK1, LPAR2, DRD4, BLTP3B, SAMD5, RNASEH2C, CORO1B, ZNF83, ADRA2C, CD248, RASL11B, SMURF2, ADCY5, RNF187, ZNF248, VSTM2L,
PROM1, ZHX3, COPRS, ATP13A1, GPER1, SLC12A8, KAT2B, NXPH4, SFTPD, MPC1, CHST3, MCUR1, SOBP, AKT2, DHCR24, SH3GLB2, VAV3, LAMC3, DICER1, SPTSSA, DUSP2, POLR2J2, LOC100288966, PANK1, DHX15,
NKX2-8, ZNF511-PRAP1, OTUD1, NOM1, STX6, OSTM1, GSDME, MYO1D, ARPIN-AP3S2, TTLL6, SFR1, RBM24, SNRPA1, TTC28, CEP72, UBE2R2, CNRIP1, NCOA5, USP34, FOXRED2, ATP2B3, PPM1F, NUP210, SMAD7, CIB1,
ETNK2, DIS3, RHBDF2, KCNB1, NTAQ1, TIGD5, SHROOM1, KLHL21, MVD, ECHS1, LRRC34, LRRIQ4, NUCKS1, TMEM150A, PMPCA, ENTR1, QTMAN, MAJIN, TUBB, NACC2, NCAPG2, POPDC1, TENT5A, ADSS2, PLIN4,
PSPC1, METAP1D, HP1BP3, KAT6A, YY1, SLC9A2, PAOX, POU4F1, VAPA, SCML2, FBXO5, RAPH1, EPB41L4B, STIM2, ARF5, SEPHS1, DUSP6, IMMP2L, NAAA, CCSER1, GSG1L, SAP30, TMBIM1, MGLL, ABCA5,
KDM5B, PAXBP1, STK32C, COL23A1, RICTOR, RBM38, MPST, IFT54, USP28, PNMA3, TMEM200B, CARM1, CYTH3, SOX18, WRNIP1, LONP1, BCL2, FNDC1, FGF22, NCOA3, SLC9A7, COL9A2, CCDC78, RANGAP1, SMG6,
AUH, JUN, NFASC, TSEN34, HS6ST1, CORO1C, NPTX1, SNX25, PAWR, ENOPH1, HNRNPDL, LRRC3, FAM110C, RYK, ANKRD36B, ADAMTS1, NKX1-1, ANKLE2, PPIP5K1, TAOK2, KL, CSAD, LCMT2, PAIP2B, PIAS4,
DIPK1C, TTC3, PIGP, CREG1, MACROH2A1, THEM6, LMO1, ZNF43, HNRNPA2B1, CPSF1, SF1, RBPMS2, SRSF1, RPL13A, VAMP2, SBNO2, TSPAN14, NR6A1, FOSL1, DEPDC7, ZC3H7A, INO80E, ANKH, ADAMTS7, H2AZ1,
TEAD4, INPP5K, PRPF8, PACS2, UBE2L6, QTGAL, DNAJA2, USP6NL, SUGP2, PPM1M, ASPNAT, LRRC14, PPP1R3F, WDR86, MIMS1, RNMT, ARHGAP21, EOLA2, EPS15L1, BCLAF3, SLC5A7, WNT11, TIMM21, COMP, DUSP4,
CUEDC1, NFIL3, PRDM5, IDI1, ANKRD28, SLC7A1, VPS33A, VPS36, FAM181B, FBXO15, CATSPERQ, ECPAS, RASGRP2, RHPN2, IGF1R, NT5C2, CACNB4, ADAMTS5, IGF2R, PANK4, ELL, ECE1, WNT7B, CASZ1, FAM168B,
GRHPR, CXXC1, NCALD, CYBC1, AIFM2, TRADD, MTUS2, EIF3J, NDUFAF6, SLC6A3, SLC4A7, MAZ, MEOX2, AFAP1L2, RAB11FIP1, ADAR, BATF3, STOX2, CD99L2, AKAP1, PLPP5, FZD8, TMED3, HES6, TNFSF12-TNFSF13,
TMEM185B, PRKAA2, PLPP3, N4BP2, SMIM43, ELP2, SLC39A6, DALRD3, EFNA1, RUFY1, TESC, FZD5, JMJD1C, MAFA, RBKS, DNAJC14, TRIB1, CABLES2, HMGB2, KPNA3, LRRC24, RNF19B, RGS12, SLC45A3, PRUNE2,
CENPVL3, SUMF1, RELT, TTC33, ACTN1, SLC12A7, PCDH8, XKR4, SLCO3A1, SIK3, WEE1, SH3KBP1, ADIPOR1, CDC50B, ARL8A, RCL1, TMCC1, KLRG2, MIPEP, CYRIB, EFEMP1, MAGEF1, ATP8A1, PITHD1, TMEM170B,
DUSP8, CIPC, GRINA, LIN54, FBXL7, RAX, ZNF423, SIRT3, STARD9, KCTD11, CMTR2, CAMK1D, NGB, FXYD6-FXYD2, TUT4, MAP3K7, APP, PLEKHF1, ABHD17A, CYRIA, SYNE1, SMCO4, RETREG1, CASK, MAGED4B,
PIGU, RRP1B, TEAD1, STK10, KIF12, AMZ2, RNF227, RSBN1L, CHST1, SPRYD3, MRPS25, SEMA4D, GCSH, DYNC1LI1, TACSTD2, SCARF2, SMIM39, MIMS2, NSF, SQLE, POLA2, ADGRA3, GLDC, ASB13, COTL1,
CPVL, IQSEC2, GALNTL6, ABHD11, KCNS2, ELP6, HERC5, SUSD1, TAF8, CCND3, SPRED1, NBPF1, KPNB1, FAM78B, GFUS, ATP5ME, TMEM131L, ESPL1, HS3ST1, GALNT18, LMTK1, CYB5R3, OTUD5, GPRIN2, SMARCA1,
ELOVL2, MTDH, FKBP1A, CMIP, SPTB, FZR1, B3GALNT2, CACNB1, RBPJL, RNF145, NMUR1, WDFY3, TCEA1, GRIN3A, CLIP1, SIX5, CRLF1, WASHC1, DST, BEND6, SLC4A10, ARC, PRKX, TNRC6C, STON2,
ATP2B4, LRRC10B, NYAP1, CNIH2, VAT1, SLC7A4, RGCC, PLAGL1, SLC25A33, ZNF512B, LAMC1, COXFA4, GPR139, ANKRD46, RAB35, SLFN11, KRIT1, SLC45A4, LRRC41, PDF, TMTC1, TMEM150C, ZFYVE28, CFAP99, MKI67,
BID, RNF130, TUBA1B, AMIGO1, LRATD2, ARHGAP4, THBD, SLC12A2, CD24, CILP2, ABCC8, IRX5, ZC3HAV1L, CEP43, MOXD1, ZNF746, H2AC11, GPR157, TBC1D9B, LRRC37B, MTSS2, CDH22, TMEM127, ISL1, ARSG,
SH3BP4, GJB6, LHX6, CTNND2, MRPS5, GRIK4, NTSR1, E2F1, TSTD1, PRXL2C, ZNF813, CNOT12, P2RX2, NXN, INSYN2A, IQCC, LIAT1, EIF3D, EOMES, AFF4, BCL7C, TZMP1, CHRAC1, CD164, USP9Y,
AURKA, CSTF1, ENOX1, UCP1, UBE2W, FRZB, LRRN1, HOXA13, DOCK8, PSMG2, SPIRE1, RASEF, ZNF860, PIK3R5, CACNA2D3, LRRC42, TIRAP, GALNS, KCNH3, ZNF124, KCNT1, SLC36A4, KCNG1, DGCR2, USF1,
MORC1, QRICH2, B4GAT1, SIRT6, ANKRD24, BNIP3, CHRDL1, GFY, PTH2, SLC16A10, ANXA2R, CARD19, PAQR9, PEMT, ADAMTS20, ANK1, FAM184B, MAP3K1, LAPTM5, TBC1D10B, MYL11, SKA3, MRPL57, PLXNB2, ADCYAP1R1,
PGP, C1D, FBXO10, GGH, NHLRC1, CREB1, HOOK2, DCAF1, EIF3A, MSL3B, ZNF525, MICU2, NR4A2, ZSCAN1, ADD2, CLDN3, FAM81A, CDKN2B, KIF26B, ZBTB17, KYAT1, LYNX1, LYNX1-SLURP2, DEXI, DGKK,
GABRG3, TMED1, GOLM1, RIC8A, BET1L, HAAO, ABO, TRIM3, LEMD2, NANS, WDR53, PEX10, RSL1D1, NDUFA10, CDK2AP2, SYTL3, PPP1R14B, LY6H, PRG2, ZNF891, ZNF10, FUCA1, HECW2, RGS10, HES5,
STARD7, CRLF2, SYNCRIP, NWD2, LBR, LRRC4, B3GAT2, SALL3, CHST6, BCCIP, ARPC5L, RPL35, NDUFC2-KCTD14, TRIM17, LRRC47, LRRC23, MORN2, CCDC6, GSC, KCNE3, DUSP12, PPP1R12C, DPYSL3, ALK, ZNF768,
CFAP418, NPIPA2, CNOT9, RPRM, TMEM231, VEZT, FGD6, RNF103, ZNF764, ADAMTSL1, FBLN5, FASTK, FAT1, POMK, IFT80, APBB1, POTEA, PLEKHH3, ESYT2, CCDC194, UQCRFS1, ANKS1A, SOX12, GIT2, SEMA5A,
TFAP4, SUSD5, NEUROG1, SQSTM1, SOX21, ITPKB, FRMD1, POC1B-GALNT4, RPL15, OBSL1, ASDURF, SOX11, TLCD2, GAD2, TEX30, PROKR1, NPAS2, KRTAP12-2, FAM110A, ARHGAP22, THRB, TBPL2, POU3F3, ACAP2, CD47,
AGO4, POLR3H, DYNLT3, DPYSL4, TBC1D32, BRCC3, PLSCR1, SIVA1, LOC102724560, ZBTB46, NECAB3, POLR2J, MKRN1, MDM2, RNF157, PRR14L, COXFA4L2, SLC17A7, DNAI1, ACAD9, QSOX2, KMT2B, DCLK3, INHBB, PITPNM2,
C1GALT1C1, MAP2K3, CDYL2, PTPRG, PIDD1, NAIF1, SLC25A25, DCHS2, PAXX, ARMC7, DDX59, HEY1, ANAPC4, ZNF511, ANKRD33B, EIF3K, MAP4K1, PARD6B, DDX51, NOC4L, TNFRSF25, PHPT1, ZNF148, MSL3, ST6GAL2,
SPESP1-NOX5, ASB6, DNAJB11, HNRNPA0, RAN, HNRNPK, MYOCD, DNAJC1, ZNF564, TMEM201, LENG9, ARL5A, SHCBP1, VPS13A, PRKAR2B, ENTPD8, MYL9, THOP1, PGBD5, CNTNAP3, PATZ1, NEUROG2, STIL, KCNK17, DDX39A,
HNRNPL, SPATA22, ACE, GABRE, SARAF, COG2, TMEM158, GNG13, ZMAT1, MRPS2, CNGA4, FHIP1B, COG5, KLHL2, NOMO2, ZBTB7C, RYR2, DPCD, SH3D19, FHIP1A, TMEM60, GDF7, KPNA1, TMEM151A, TMEM130,
AHDC1, LRMDA, YWHAG, PIBF1, CHST2, CCNE2, KLF3, GOLT1A, FAM120B, CFAP276, HHIP, SYN3, SETD5, VPS28, GALK1, CDK9, ZDHHC17, TMEM131, JOSD1, MBD4, LYSMD4, NXPH2, FZD9, XBP1, EEF1D,
PARP6, FIS1, AQP5, ATXN2L, WDR45, ZDHHC3, IRF2BP2, KPNA4, PDIA4, PRDM12, POFUT2, HMGCL, CLDN23, ZNF445, CLEC2L, RGS7, SLC35F1, MTF2, SLC25A39, TMEM97, EGR1, COX19, PITX3, HECTD4, TREX2,
TMEM237, MLXIPL, ATP5MK, RBM34, TMEM54, PTPRS, ILF3, UQCC5, GPR75-ASB3, GPR75, DYNLT2B, PIEZO1, YPEL1, PLK2, SLC41A2, TMEM187, ADAMTS8, SRPK1, SLC26A5, MEX3D, PIGZ, B3GALT6, SIX4, MESD, ACO2,
ZNF778, PLEKHA2, CADM4, ZZZ3, MARCHF1, KIF21A, PCED1A, MEAF6, TOP1, SHARPIN, DIRAS1, ZMYM4, FN1, RMP64, HERC1, FLOT2, NSD3, MROH1, NUDT3, AXIN1, DLG5, SMYD3, CSGALNACT1, KCNK5, KCNMB4,
DIPK2A, TBL2, SLC45A1, PYGL, THUMPD1, CAVIN3, PHYKPL, ECI1, MRTFA, MAT2A, ID4, PACC1, SLC39A3, PLA2G12A, PRELID2, EDIL3, FBXO7, FOXJ3, ADAMTSL4, CPAMD8, MBOAT7, LRP5, CLUH, TMEM9B, ALDH18A1,
CTTNBP2, PATJ, ABCF3, DPF1, ICA1L, EEIG1, IKZF2, GNG4, TEX15, ERLIN1, CEP192, ENAH, TCF7L1, CACNA2D2, CNNM2, NOD1, MCRIP1, HSPD1, UBE2N, ZNF146, INSL3, RELB, RTN4RL2, RALY, MAGED4,
PLCH1, GPSM1, KLHL25, SLC35D3, NR2C2AP, METTL5, S1PR5, MYCBP2, GIT1, LRPAP1, ELMOD1, NEMP2, PAN3, ZNF692, TAF10, DNPH1, EIF4B, PCGF3, USP13, NINL, ADGRG6, MFSD12, ITGA8, EIF2AK1, MTA2,
CSNK1G2, SIGMAR1, RILPL1, MTUS1, KHDRBS1, DRAM1, TLCD3A, PHB2, EMG1, REXO4, TMEM240, CNIH1, ASF1B, AGO2, KRT81, PCDH1, ENO4, OVOL1, FGF8, RPF2, SCGB3A1, MFSD6, HNRNPC, PIM2, FOXH1,
DOT1L, SELENOW, MARK1, ZNF324, MRPL38, GAREM1, DNAJC25, DNAJC25-GNG10, DRAP1, MAP3K14, PLD3, RPL6, SH3RF1, RECQL4, LPAR1, ANKRD50, SCAMP2, DOC2B, ITPRID2, KLF14, A4GALT, AP1S2, KATNAL1, SPRYD7, STXBP6,
NATD1, GSE1, ERFE, FAM89A, TTC32, DTX3L, STX18, SMPD2, PPIL6, SCAF1, PPP1R1B, TMEM25, FOXK1, HDAC4, PHRF1, FOS, KCNC4, RBM20, PIP4K2B, FST, IDH3G, SCD5, PPP1R1C, HSD11B1L, MSANTD3-TMEFF1,
GREB1, RBMY1J, RBMY1B, RBMY1D, DIO3, NAPB, MKX, ERCC6, DSEL, UQCR11, TCF3, TSPAN7, KIF17, UBA1, CREBBP, IRX3, ZC3H14, TRAPPC13, SHLD3, ADAMTS17, PEX6, TRPM7, TUBG1, GBA2, TUFT1,
ZNF18, CHST8, MKNK2, TM9SF3, SEPTIN5, ATL3, KDM7A, HMGA1, EMC9, SCAPER, DSTYK, BCAM, UBL3, SOWAHD, GSK3A, SFMBT2, ZFAND3, FOXO6, SHISA7, TANC2, MMD2, ADGRL3, TMEM132B, HMGN3, DTNBP1,
GUCY1A2, MESP1, HEG1, NTSR2, ALYREF, TOX2, UBR5, DHRS12, ATP6V1E2, ARAP2, H2BC4, COL24A1, WTIP, PITPNB, PRKAG2, CRTC1, PHKA2, FAM133B, DPY19L1, E2F2, KLF4, INTS1, MAPK1, VSNL1, ANGPTL6,
UGDH, RABGAP1L, CHCHD4, TMEM43, RAB6A, KCP, MYB, NDUFAF4, THUMPD2, RAB11FIP3, USP33, ZNF827, ZFTA, SSNA1, STBD1, FAM178B, AKR7A2, SLC66A1, CTDSP2, TCF20, NTRK2, NDUFS6, FAM135B, FBXO31, TBC1D2B,
SH2D7, PARS2, SYDE2, KPTN, NCOA6, SETD1B, SLC22A31, SRSF12, FOXF1, TMEM178B, TIGD2, VSTM4, SDC3, SATB2, ELFN1, RAPGEF5, LAD1, PTCHD1, CHIC2, GLYR1, CLCN5, ONECUT3, CYREN, PFN4, H3-3B,
ANKRD18B, KRT72, AUTS2, TPT1, TMEM116, ZNF565, EFNA5, TCF15, CRTC3, GCNT4, RELN, THSD8, ITGA9, TKT, PTCHD3, GATA2, ANKRD36, KLHDC3, EFHD2, TRIM14, ZNF780A, SGSH, SPON2, ANAPC2, CCDC82,
JRKL, HNF4G, NDST3, FAM193A, MED4, SFTPA2, VAPB, ASPA, EIF4H, PYURF, PIGY, RBM4B, ZNF780B, BCL9L, ZNF518B, HEYL, IRF2, HELZ, CIAO1, TBC1D24, SAPCD2, NT5DC3, ELAVL1, NDRG3, RBBP7,
PRPF6, VWA3B, TLE3, ICAM5, ADPRM, SALL4, CKAP2L, GATA5, IFRD2, ZNF605, CHFR, CDO1, ASH1L, MSTO1, WDR4, NDUFV3, VAMP3, TAOK1, ARL6IP1, TRIM36, SIAH2, HAPSTR1, KCNK13, TGDS, ROCK1,
SLC25A19, BRD7, NBPF10, SHB, SLC20A2, NANOS2, B3GAT1, MOV10L1, ZNF837, ZNF184, DOCK10, NOB1, GPR135, TNNI3, SLC30A8, FASN, REEP4, PDCD6, ZNF671, NPDC1, MOSPD1, ZNF652, RIPK2, SERHL2, TAF4,
TGFA, HLF, REPS1, ZC3H12A, WNK2, PRKN, NUCB2, SKIL, RAB12, TERB1, ZCCHC14, PRICKLE3, BICRA, CYP7B1, DCAF12L1, TTLL1, ZNF70, MED26, RND2, FZD7, RNF170, MCRIP2, GALC, DNM1, SLC22A3,
MICAL3, ZNF212, RNF24, NAP1L4, WDFY1, PLA2R1, STRN3, ARHGDIG, TXNRD2, ATP9B, WEE2, DENND11, METTL26, CLSTN1, CHCHD7, NETO2, PKN1, RPS2, JSRP1, KLHL29, ADM2, POLR2E, LHX5, GTPBP3, ANO8,
PDZD8, BHLHE23, PCNX2, VDAC1, FOXD2, SLC7A10, FASTKD4, TMEM259, CCDC170, XPO5, NID1, DONSON, NLE1, PLAG1, FAM162B, VASH1, SEC63, MAD1L1, NPLOC4, PSD4, MCPH1, GALE, PPP1R12A, GPR153, THAP8,
WDR62, FOXA2, PDRG1, NAT14, SPPL2B, LSM7, SYT17, CEND1, MAPK8IP2, MTNAP1, TRPC4, PTGER4, SPG21, EMILIN3, FRAT1, ABCA3, ARGLU1, HOXB4, TXNDC16, TJP1, EBF3, PDE7A, MTO1, CGAS, CERK
